# negative regulation of astrocyte differentiation (GO:0048712)

Organism: Homo sapiens
Source: miEAA, GO Annotations indirect mature

microRNAs (61):
hsa-miR-4674, hsa-miR-532-3p, hsa-miR-6808-5p, hsa-miR-25-5p, hsa-miR-6818-3p, hsa-miR-4524b-3p, hsa-miR-423-3p, hsa-miR-4722-5p, hsa-miR-4649-3p, hsa-miR-7160-5p, hsa-miR-3655, hsa-let-7b-5p, hsa-miR-6499-3p, hsa-miR-4740-3p, hsa-miR-1224-3p, hsa-miR-143-5p, hsa-miR-1827, hsa-miR-9-5p, hsa-miR-4430, hsa-miR-1306-5p, hsa-miR-1260b, hsa-miR-3135b, hsa-let-7c-5p, hsa-miR-6747-3p, hsa-miR-939-3p,
hsa-miR-122-5p, hsa-miR-1343-3p, hsa-miR-940, hsa-miR-6500-3p, hsa-miR-378g, hsa-miR-6852-5p, hsa-miR-3614-5p, hsa-miR-6771-5p, hsa-miR-1976, hsa-miR-3652, hsa-miR-4768-3p, hsa-miR-6893-5p, hsa-miR-5698, hsa-miR-504-3p, hsa-miR-4478, hsa-miR-6749-3p, hsa-miR-16-5p, hsa-miR-4437, hsa-miR-34b-3p, hsa-miR-660-3p, hsa-miR-4797-5p, hsa-miR-1260a, hsa-miR-6746-5p, hsa-miR-665, hsa-miR-6742-3p,
hsa-miR-6778-3p, hsa-miR-3929, hsa-miR-6884-5p, hsa-miR-200c-3p, hsa-miR-1206, hsa-miR-4279, hsa-miR-662, hsa-miR-485-5p, hsa-miR-1-3p, hsa-miR-6812-3p, hsa-miR-6783-3p
